occupational asthma
Rattus norvegicus, Alliance of Genome Resources disease annotations

An environmental induced asthma that is characterized by a variable airflow limitation due to exposure to inhaled irritants in the workplace.

Identifier: DOID:0080820
Synonyms: occupational asthmas
Parent terms: is a environmentally induced asthma; is a Occupational Diseases
Evidence codes: IEA electronic annotation

Associated genes (15):
- RT1-A1 (RT1 class Ia, locus A1): implicated via orthology, IEA based on HLA-B (Hsa)
- RT1-A2 (RT1 class Ia, locus A2): implicated via orthology, IEA based on HLA-B (Hsa), HLA-E (Hsa)
- Ctnna3 (catenin alpha 3): implicated via orthology, IEA based on CTNNA3 (Hsa)
- RT1-DOa (RT1 class II, locus DOa): implicated via orthology, IEA based on HLA-DOA (Hsa)
- RT1-M10-ps4 (RT1 class I, locus M10, pseudogene 4): implicated via orthology, IEA based on HLA-B (Hsa)
- RT1-CE14 (RT1 class I, locus CE14): implicated via orthology, IEA based on HLA-B (Hsa)
- RT1-Hb-ps1 (RT1 class II, locus Hb, pseudogene 1): implicated via orthology, IEA based on HLA-DPB1 (Hsa)
- RT1-CE1 (RT1 class I, locus1): implicated via orthology, IEA based on HLA-B (Hsa)
- RT1-M2 (RT1 class Ib, locus M2): implicated via orthology, IEA based on HLA-B (Hsa)
- Gc (vitamin D binding protein): marker via orthology, IEA based on GC (Hsa)
- H2-m10.6l (histocompatibility 2, M region locus 10.6 like): implicated via orthology, IEA based on HLA-B (Hsa)
- RT1-CE11 (RT1 class I, locus CE11): implicated via orthology, IEA based on HLA-B (Hsa)
- RT1-S3 (RT1 class Ib, locus S3): implicated via orthology, IEA based on HLA-B (Hsa)
- RT1-CE2 (RT1 class I, locus CE2): implicated via orthology, IEA based on HLA-B (Hsa)
- RT1-CE16 (RT1 class I, locus CE16): implicated via orthology, IEA based on HLA-B (Hsa)
